PFOCR Pathways 2023
Organism: Homo sapiens
Source: Enrichr
Each entry lists genes read from a pathway figure of a published paper.

PMC5642988 F5: LATS2, YAP1, LATS1, MST1, SAV1
PMC5642988 F6: LATS2, YAP1, LATS1, MOB1B, MST1, SAV1, MOB1A
PMC4151049 F2: RASGRP1, CPT1A, PTEN, FYN, LAT
PMC7816137 F4: CYLD, SHARPIN, MAVS, OTULIN, IRF3, SPATA2, UBE2L3
PMC5644891 F1: POMC, BDNF, NPY, MC4R, LEPR, AGRP, SIM1
PMC5645057 F1: SMAD3, AR, SMAD2, SMAD4, MMP9, SMAD7, SMAD6, TGFBR2
PMC5645256 F2: CDKN1B, CDKN2A, CDK6, CDKN1A, CCND1, CCNE1, CDK4, CDK2
PMC5645527 F1: GSK3B, APC, LRP6, LRP5, SOX9, CD44
PMC8057295 F4: SHH, SMO, SUFU, PTCH1, GLI2
PMC5646121 F3: BCR, CD79B, SYK, CD19, BTK, BLNK, PLCG2, MTOR
PMC5646231 F1: PINK1, FUNDC1, BNIP3, ULK2, ULK1, MTOR
PMC6405411 F6: LHCGR, ERBB2, ERBB3, NRG1, AREG, EREG, FOXO1
PMC5647277 F1: DBP, EYA3, DIO2, CLOCK, GNRH1, TSHB
PMC5648141 F10: RYR2, IRF9, STAM, GFAP, MTOR, MCL1
PMC5648159 F6: YAP1, LATS1, CDH1, FFAR3, FFAR2
PMC5649110 F1: SLC7A5, EGR2, SYK, XCL1, IFNG, CFP
PMC5649202 F2: CARD10, PRKCI, TRA, SYK, CHUK, ATM, BLNK
PMC6676114 F6: YTHDF1, YTHDF2, MYC, BCL2, EGFR
PMC4346735 F1: TGFB1, SMAD3, SMAD2, CD4, KLF10, TGFBR2, FOXP3
PMC5650494 F3: RHEB, PCDH10, PTEN, TSC2, TSC1, EIF4E
PMC5651906 F8: PTP4A2, SMAD3, SRC, SMAD4, PTP4A1
PMC5652672 F3: PIK3CA, ERBB2, PTEN, HRAS, MTOR
PMC5653149 F15: SLCO3A1, TXNIP, APOE, NOS2, PPIC, PTGS2, PSMB10
PMC5653458 F1: NPC2, ACAT1, NPC1, LDLR, LIPA
PMC5653513 F2: SMAD3, ZAP70, CDK2, CD28, PTEN, ITCH
PMC7957536 F1: IRS1, STAT3, GRB2, MTOR, JAK2
PMC5653760 F6: APP, ADAM10, MID1, MTOR, BACE1
PMC5654406 F1: FECH, ALAD, UROD, UROS, CPOX, PPOX
PMC5654500 F3: G6PC1, ALAS1, TSPO, GOPC, PCK1
PMC5654621 F1: PICALM, APP, BIN1, SORL1, BACE1
PMC5655319 F1: EGR1, CRP, PTEN, ELK1, MTOR, TSN
PMC5655361 F2: IST1, AKT1, AKT2, TSC2, TSC1, PDK1, KRI1, SGK1
PMC5611871 F1: RHEB, MLST8, PTEN, TSC2, TSC1, DEPTOR, MTOR
PMC5656721 F3: MAG, ABHD4, GPR55, PTPN22, TRPV1
PMC5657403 F1: HRK, BIK, BAD, BCL2, BAX, BMF, BID, MCL1
PMC5657500 F1: CASP9, TRADD, BAX, CASP3, FADD, TRAF2, MLKL
PMC3374088 F1: RIPK3, TRADD, FADD, TNF, RIPK1
PMC5659038 F5: SHH, SMO, GPR161, TULP3, CAMKK2
PMC5659283 F2: TOP2A, CDK1, PTEN, ATR, CHFR
PMC5932566 F2: CXCL8, MMP7, CDH2, CDH1, MMP3, MUC5AC, VEGFA
